cell-cell junction assembly (GO:0007043)
Danio rerio, FishEnrichr library GO Biological Process GeneRIF Predicted zscore

Set type: genes predicted for the term from their co-expression with genes already linked to it

Genes (82):
- jam3b (junctional adhesion molecule 3b)
- rock2a (rho-associated, coiled-coil containing protein kinase 2a)
- tbx20 (T-box transcription factor 20)
- dag1 (dystroglycan 1)
- ajuba (ajuba LIM protein)
- inppl1a (inositol polyphosphate phosphatase like 1a)
- greb1 (growth regulating estrogen receptor binding 1)
- wnt5b (wingless-type MMTV integration site family, member 5b)
- foxc1a (forkhead box C1a)
- dusp6 (dual specificity phosphatase 6)
- efnb2b (ephrin B2b)
- id1 (inhibitor of DNA binding 1, HLH protein)
- mmp15b (matrix metallopeptidase 15b)
- fus (FUS DNA/RNA binding protein)
- ephb4b (eph receptor B4b)
- frem1b (Fras1 related extracellular matrix 1b)
- fbn3 (fibrillin 3)
- mdka (midkine a)
- nppa (natriuretic peptide A)
- dtnba (dystrobrevin, beta a)
- prpf8 (pre-mRNA processing factor 8)
- dlc (deltaC)
- carm1 (coactivator associated arginine methyltransferase 1)
- ybx1 (Y box binding protein 1)
- notch3 (notch receptor 3)
- gli1 (GLI family zinc finger 1)
- qkia (QKI, KH domain containing, RNA binding a)
- gas6 (growth arrest specific 6)
- gli2b (GLI family zinc finger 2b)
- alcamb (activated leukocyte cell adhesion molecule b)
- neurog1 (neurogenin 1)
- boc (BOC cell adhesion associated, oncogene regulated)
- smarca4a (SWI/SNF related BAF chromatin remodeling complex subunit ATPase 4a)
- hspb7 (heat shock protein family B (small) member 7)
- wls (Wnt ligand secretion mediator)
- alcama (activated leukocyte cell adhesion molecule a)
- sptan1 (spectrin alpha, non-erythrocytic 1)
- cad (carbamoyl-phosphate synthetase 2, aspartate transcarbamylase, and dihydroorotase)
- selenon (selenoprotein N)
- sae1 (SUMO1 activating enzyme subunit 1)
- lama1 (laminin subunit alpha 1)
- tfap2a (transcription factor AP-2 alpha)
- dld (deltaD)
- notch1b (notch receptor 1b)
- cdh2 (cadherin 2, type 1, N-cadherin (neuronal))
- col18a1a (collagen type XVIII alpha 1 chain a)
- arf1 (ARF GTPase 1)
- ephb4a (eph receptor B4a)
- tpm4a (tropomyosin 4a)
- dla (deltaA)
- rab11a (RAB11a, member RAS oncogene family)
- meis3 (myeloid ecotropic viral integration site 3)
- unc45b (unc-45 myosin chaperone B)
- igf2bp1 (insulin like growth factor 2 mRNA binding protein 1)
- vclb (vinculin b)
- fzd7a (frizzled class receptor 7a)
- hoxd4a (homeobox D4a)
- isl2a (ISL LIM homeobox 2a)
- cdkn1ca (cyclin dependent kinase inhibitor 1Ca)
- myo18ab (myosin XVIIIA b)
- epha4a (eph receptor A4a)
- akt2 (AKT serine/threonine kinase 2)
- zeb1b (zinc finger E-box binding homeobox 1b)
- yap1 (Yes1 associated transcriptional regulator)
- pard6gb (par-6 family cell polarity regulator gamma b)
- myh10 (myosin, heavy chain 10, non-muscle)
- fgf3 (fibroblast growth factor 3)
- lrrc39 (leucine rich repeat containing 39)
- lamb1a (laminin subunit beta 1a)
- mcamb (melanoma cell adhesion molecule b)
- smo (smoothened, frizzled class receptor)
- ewsr1a (EWS RNA binding protein 1a)
- cemip2 (cell migration inducing hyaluronidase 2)
- smad1 (SMAD family member 1)
- meis1b (Meis homeobox 1 b)
- pcna (proliferating cell nuclear antigen)
- gli2a (GLI family zinc finger 2a)
- plod1a (procollagen-lysine, 2-oxoglutarate 5-dioxygenase 1a)
- gata5 (GATA binding protein 5)
- kdrl (kinase insert domain receptor like)
- vangl2 (VANGL planar cell polarity protein 2)
- gpc4 (glypican 4)
